# developmental and epileptic encephalopathy 86

Organism: Homo sapiens
Source: Rat Genome Database disease ontology annotations
Evidence codes: IAGP association of genotype and phenotype

A developmental and epileptic encephalopathy characterized by severe and persistent seizures associated with EEG abnormalities beginning in the first few months of life, global developmental delay, severe motor deficits, dystonic movements, and dysmorphic facial features that has material basis in homozygous or compound heterozygous mutation in the DALRD2 gene on chromosome 3p21.31.

Genes annotated directly (1):
- DALRD3 (DALR anticodon binding domain containing 3): IAGP from ClinVar; IAGP from OMIM; IAGP from ClinVar PMID:25741868

Identifier: DOID:0112220
Synonyms: DEE86; early infantile epileptic encephalopathy 86; EIEE86
Parent terms: is a early infantile epileptic encephalopathy; is a autosomal recessive disease; is a developmental and epileptic encephalopathy
